Synovial sarcoma, biphasic
Homo sapiens, DisGeNET, all sources

UMLS: C0334507
Class: Neoplastic Process

Score below 0.1, mostly text-mined (13):
SS18, SYT1, SSX2, SSX2B, CD38, SSX1, BCL2, CLDN4, ELF3, MUC4, PAEP, SMARCB1, PAX8
